Organism: Homo sapiens
Source: ChEA3 tissue library, breast
Content: genes co-expressed with the factor in samples of this tissue

Co-expressed genes (300):
LAX1 CTD-2182N23.1 TMEM191C FLJ42102 OR2Z1 RP1 PPIAP30 CCDC157 RP11-270L13.1 RP11-390P2.2 CTB-179I1.1 ENPP7P5 EIF5A2P1 RP11-54I5.1 TMEM88 RP5-884M20.4 TNFSF14 AP000889.1 RP11-423E7.1 DROSHA IGKV1D-43 THAP9 RP11-76H14.2 HNRNPA1P24 RAB40B
OR5P1P PRELID3BP7 RPL7AP2 RP11-430A19.2 RAB5CP2 ACY3 AD000671.6 RP11-548K12.2 ELAC1 INTS4P2 RP4-612C19.2 LDHBP1 RP11-464D20.2 GYS1 AC145141.1 OR5BT1P RP1-130L23.1 DPF2 CTC-487M23.8 ARL6IP1P2 TPTE2P2 KCNA6 ZNF257 RPL23P4 TMEM210
SMIM10L2B AL645728.1 EIF4BP3 NSUN5P1 ZRANB1 AC087163.2 ATG101 GDF5-AS1 RP11-572M11.2 PCGF1 GVQW1 RP11-401E9.3 RPS15AP17 TRMT44 SIGLEC11 GOLGA6L17P SLC16A12 GIPR LRMDA TULP2 HNRNPA1P64 RP11-291L19.1 ZNF626 RP11-813P10.2 MCF2L2
SSX2B YWHAQP5 RAB40AL ATCAY RP11-183G22.1 CNTD1 CIMIP5 RP11-458D21.5 TUBAP1 TNFRSF4 ZNF18 TBC1D13 PRDM11 APOL6 FAM27E2 RP11-393I2.2 AC010492.5 RP3-412A9.12 RP11-693N9.2 USE1 SMURF2P1 RP3-340B19.2 C10orf53 ARL2-SNX15 U2AF1L4
LMBR1L PRDM15 TYW1B GS1-383H3.6 ZNF726 RP11-478C6.6 RP11-44D5.1 SSX3 ASPA SLC36A3 OR7E162P AP1S3 TUBB8P10 STRC TMEM232 AC104634.3 ADAM22 FAM193A RP11-503N18.5 SPAAR IZUMO1 RP4-675G8.3 RP11-395L14.17 PIP4P1 IGLON5
PYHIN1 NUTF2P7 TATDN2P2 FUT6 GALR1 ABHD13 SLC71A3P ZNF225 SVOP SEC14L6 ONECUT3 TSSK6 NBPF11 SLC24A4 TUBB8P9 RP11-295P9.2 ST18 TAC4 TERB2 CRX ARL6IP1P3 HNRNPDLP2 HNRNPA1P66 DRAXIN CREBRF
RPS11P6 AC140076.1 PMCHL2 NDUFS5P3 AICDA AEBP2 INTS4P1 ZNF568 CRIP1 ZNF7 ARSK TMEM52B SMIM31 HCG4B MAS1 AC020983.5 DAP3P1 CDH7 FAM153B PPEF1 ITGB1BP1 SPTA1 EIF4A1P8 MORN3 OR13I1P
RP5-1107A17.2 ZNF583 BGLAP FAM20A FGD5P1 CCL3L1 RP11-2H8.3 ZSCAN10 RP11-599B13.6 TUBB4BP3 SLC25A34 ZNF713 OR7D2 ZC3H11B RP11-307E17.11 TYW5 ZNF19 SCN3B CIBAR1P2 SLC36A2 AL360294.1 TRIM52 RPL17P43 CYB5R5 ZNF90P3
CA5A ABRAXAS1 RP11-113D6.10 CEACAM19 ZFP14 NLGN3 NOS1 AC016712.1 AC005281.1 CRPPA PTMAP4 DNM1P46 RP11-122G18.7 ELOA3BP FAM149A LRRC57 SH2D2A FYN RP11-212P7.1 ZNF556 S1PR4 SLC35E4 SLC25A41 RP11-169L17.3 CTD-2528L19.3
AGO3 ATF4P4 RP11-209M4.1 KLF8 VSIG1 GS1-114I9.3 AL928654.7 SERPINA10 WDR17 ARMH1 ATP6V0D2 EIF2AP4 OLA1P2 DDX50P2 ARL6IP1P1 AP006285.1 AP006285.2 GOLGA6L9 ZNF566 KRTAP9-8 ZNF396 HNRNPA1P12 WDR31 NKAP MYOZ3
QTRT2 SNRPGP5 OLA1P3 PTPRVP ZNF347 CHST6 PMCHL1 PCBP3 CCDC140 ZNF850 NMUR1 MYLK4 RP11-124D2.7 RP11-159F24.2 ACBD7 CIMIP2A DPY19L1P1 ZNF383 ZNF793 PTMAP8 FLT3LG C2orf81 UNGP1 ZNF385C CTD-2311M21.2
ZNF619 PRDM7 TMEM236 MEIOC AP4S1 ZNF774 SMG1P7 CTD-2666L21.3 BBIP1 RND2 MED9 SIAH3 CCNT2P1 CDH9 DPY19L2P2 MOV10L1 SAG SNX29P2 TLCD3B YWHAEP7 NPHP1 PSPN ZNF716 NMNAT1 MYCBPAP

Transcription factor: ZNF234 (zinc finger protein 234)
